Organism: Mus musculus
Source: miEAA, miRBase Seed family mature

microRNAs (1):
- mmu-miR-6988-3p

microRNA set: GACCUCU
